Structure: adult olfactory receptor neuron Or10a
Species: Drosophila melanogaster
Database: Alliance of Genome Resources curated wild-type expression
Description: Adult olfactory receptor neuron (ORN) that expresses Or10a and the gustatory receptor Gr10a (Fishilevich and Vosshall, 2005). Its dendrite transduces signals from antennal basiconic sensillum ab1 and it responds to esters (Benton et al., 2025). Its axon innervates antennal lobe glomerulus DL1, bilaterally (Benton et al., 2025). It develops from an Naa precursor (Benton et al., 2025). There are approximately 35 of these cells in females and 25 in males, on each side (Grabe et al., 2016; Benton et al., 2025).
Identifier: FBbt:00067013
Synonyms: adult ORN Or10a; odorant receptor neuron Or10a; ORN (Or10a); ORN ab1D; ORN_DL1
Parent terms: is a antennal olfactory receptor neuron of basiconic sensillum; is a bilateral antennal lobe receptor neuron

Genes expressed here (2):
- Gr10a (Gustatory receptor 10a): (adult stage, RNA in situ) PMID:17167414
- Or10a (Odorant receptor 10a): (adult stage, RNA in situ) PMID:16139208; (adult stage, RNA in situ) PMID:16139209; 2 more
